# Migraine without Aura

Organism: Homo sapiens
Source: Comparative Toxicogenomics Database

Marker or mechanism genes (7):
- ASTN2 (astrotactin 2): PMID 22683712
- CALCA (calcitonin related polypeptide alpha): PMID 11304026, 14659530
- LRP1 (LDL receptor related protein 1): PMID 22683712
- MEF2D (myocyte enhancer factor 2D): PMID 22683712
- PHACTR1 (phosphatase and actin regulator 1): PMID 22683712
- TAC1 (tachykinin precursor 1): PMID 11304026
- TRPM8 (transient receptor potential cation channel subfamily M member 8): PMID 22683712

Identifier: MESH:D020326
